Disease: cone-rod dystrophy 13
Species: Homo sapiens
Database: Alliance of Genome Resources disease annotations
Description: A cone-rod dystrophy that has material basis in mutation in the RPGRIP1 gene on chromosome 14q11.2.
Identifier: DOID:0111016
Synonyms: cone-rod dystrophy 4; CORD13
Parent terms: is a cone-rod dystrophy; is a retinitis pigmentosa
Evidence codes: IAGP association of genotype and phenotype

Associated genes (1):
- RPGRIP1 (RPGR interacting protein 1): implicated, IAGP
